GATC
Homo sapiens, Enrichr library BioPlex 2017

Set type: proteins that physically interact with the named protein or belong to its complex
Resource: http://bioplex.hms.harvard.edu/

Genes (16):
- ALDH5A1 (aldehyde dehydrogenase 5 family member A1)
- CYP4V2 (cytochrome P450 family 4 subfamily V member 2)
- D2HGDH (D-2-hydroxyglutarate dehydrogenase)
- DHTKD1 (dehydrogenase E1 and transketolase domain containing 1)
- FDXR (ferredoxin reductase)
- GATB (glutamyl-tRNA amidotransferase subunit B)
- HIBCH (3-hydroxyisobutyryl-CoA hydrolase)
- MRPL42 (mitochondrial ribosomal protein L42)
- NARS2 (asparaginyl-tRNA synthetase 2, mitochondrial)
- NIPSNAP3A (nipsnap homolog 3A)
- NME4 (NME/NM23 nucleoside diphosphate kinase 4)
- PDPR (pyruvate dehydrogenase phosphatase regulatory subunit)
- POLG (DNA polymerase gamma, catalytic subunit)
- PUS1 (pseudouridine synthase 1)
- QRSL1 (glutaminyl-tRNA amidotransferase subunit QRSL1)
- THUMPD3 (THUMP domain 3 tRNA guanosine methyltransferase)
